T cell, Colorectum, Colorectal Cancer
Homo sapiens, CellMarker 2.0

Cell Ontology: CL:0000084
Papers: Immune overdrive signature in colorectal tumor subset predicts poor clinical outcome. The Journal of clinical investigation 2019 (PMID 31524634) | Overexpression of transposable elements is associated with immune evasion and poor outcome in colorectal cancer. European journal of cancer (Oxford, England : 1990) 2021 (PMID 34492588) | Integrating single-cell datasets with ambiguous batch information by incorporating molecular network features. Briefings in bioinformatics 2021 (PMID 34553223)
Tissue: Colorectum
Condition: Colorectal Cancer

Marker genes (7):
- CD3D (CD3 delta subunit of T-cell receptor complex): experiment (PMID 34492588); review (PMID 31524634)
- CD3E (CD3 epsilon subunit of T-cell receptor complex): experiment (PMID 34553223); review (PMID 31524634)
- CD4 (CD4 molecule): review (PMID 31524634)
- GZMK (granzyme K): experiment (PMID 34553223)
- KLRD1 (killer cell lectin like receptor D1): experiment (PMID 34553223)
- PTPRC (protein tyrosine phosphatase receptor type C): experiment (PMID 34553223)
- TNFRSF18 (TNF receptor superfamily member 18): experiment (PMID 34553223)
